# increased left ventricle systolic pressure

Organism: Rattus norvegicus
Source: Rat Genome Database, Mammalian Phenotype annotations

increase in the pressure in the left ventricle as the heart contracts and pumps blood into the arteries

Genes whose perturbation gives this phenotype (1):
- Il1rl2 (interleukin 1 receptor-like 2): PMID:32048631

Identifier: MP:0003820
Parent terms: is a abnormal heart left ventricle pressure
